abnormal astrocyte number
Mus musculus (genes given as human orthologs), Harmonizome dataset MPO Gene-Phenotype Associations

anomaly in the number of the large neuroglial (macroglial) cells in the central nervous system - the largest and most numerous neuroglial cells in the brain and spinal cord (Mammalian Phenotype Ontology, MP_0012064)

Link: http://www.informatics.jax.org/searches/Phat.cgi?id=MP:0012064
Set type: phenotype
Association: gene-phenotype associations from phenotyping studies of knockout mice
Measurement: association by various assays depending on phenotype

Genes (62):
ABCD1 ABCD2 ACP2 AGA ALS2 APP ARSA ARSG ASPA ATP1A3 ATRN CANX CAV1 CBS CERS1 CLCN3 CLCN7 CLN6 CNTF CNTNAP2 COL4A1 COQ9 DCR DNAI1 DRD2
EN1 ERCC2 ERCC6 ERCC8 ESR2 FIG4 FOXJ1 FSHR GALC GBA1 GJC2 GRN HAX1 HFE HPRT1 HSD17B4 HTT KCNQ3 LTN1 MFSD8 MGAT5B MGRN1 NDUFS4 NFE2L2 NPC1
NTRK2 PI4K2A PLP1 PPT1 PRKAB1 PRNP PSAP SCYL1 TRIB2 TSPAN2 VAC14 VEGFA
